Organism: Homo sapiens
Source: Harmonizome dataset HPO Gene-Disease Associations
Set type: phenotype
Association: gene-phenotype associations by mapping disease genes to disease phenotypes
Measurement: association by data aggregation

Genes (9):
- COA5 (cytochrome c oxidase assembly factor 5)
- PET100 (PET100 cytochrome c oxidase chaperone)
- COX6B1 (cytochrome c oxidase subunit 6B1)
- FASTKD2 (FASTK mitochondrial RNA regulator 2)
- COX20 (cytochrome c oxidase assembly factor COX20)
- COX14 (cytochrome c oxidase assembly factor COX14)
- TACO1 (translational activator of cytochrome c oxidase I)
- LRPPRC (leucine rich pentatricopeptide repeat containing)
- COX10 (cytochrome c oxidase assembly factor heme A:farnesyltransferase COX10)

Gene set: increased hepatocellular lipid droplets
An abnormal increase in the amount of intracellular lipid droplets in hepatocytes. (Human Phenotype Ontology, HP_0006565)
Link: http://compbio.charite.de/hpoweb/showterm?id=HP:0006565
